Disease: distal arthrogryposis type 2A
Species: Caenorhabditis elegans
Database: Alliance of Genome Resources disease annotations
Description: A Freeman-Sheldon syndrome that has material basis in heterozygous mutation in the MYH3 gene on chromosome 17p13.1.
Identifier: DOID:0111605
Synonyms: DA2A; distal arthrogryposis type 2A (Freeman-Sheldon)
Parent terms: is a autosomal dominant disease; is a Freeman-Sheldon syndrome
Evidence codes: IEA electronic annotation

Associated genes (5):
- myo-1 (Myosin-1): implicated via orthology, IEA based on MYH3 (Hsa), Mhc (Dme)
- myo-2 (Myosin-2): implicated via orthology, IEA based on MYH3 (Hsa), Mhc (Dme)
- myo-3 (Myosin-3): implicated via orthology, IEA based on MYH3 (Hsa), Mhc (Dme)
- myo-5 (MYOsin heavy chain structural genes): implicated via orthology, IEA based on MYH3 (Hsa), Mhc (Dme)
- unc-54 (Myosin-4): implicated via orthology, IEA based on MYH3 (Hsa), Mhc (Dme)
